GO term: CCL21-activated CCR7 signaling pathway
Species: Rattus norvegicus
Database: Gene Ontology annotations
Description: The series of molecular signals initiated by the binding of the C-C chemokine CCL21 to a C-C chemokine type 7 receptor (CCR7) on the surface of a target cell, and ending with the regulation of a downstream cellular process, e.g. transcription.
Identifier: GO:0038120
Synonyms: CCL21-activated CCR7 signalling pathway
Parent terms: is a chemokine (C-C motif) ligand 21 signaling pathway; is a C-C chemokine receptor CCR7 signaling pathway
Aspect: biological process
Evidence codes: IEA electronic annotation; ISO sequence orthology

Genes annotated directly (2):
- Ccl21 (C-C motif chemokine ligand 21): involved in, ISO
- Ccr7 (C-C motif chemokine receptor 7): involved in, IEA; ISO
